Organism: Nakaseomyces glabratus CBS 138
Source: Gene Ontology annotations
Aspect: molecular function
Evidence codes: IEA electronic annotation

Genes annotated directly (2):
- BMH1(B): enables, IEA
- CAGL0J02816g: enables, IEA

GO term: protein sequestering activity
Binding to a protein to prevent it from interacting with other partners or to inhibit its localization to the area of the cell or complex where it is active.
Identifier: GO:0140311
Parent terms: is a molecular sequestering activity
